Disease: Romano-Ward Syndrome
Species: Homo sapiens
Database: Rat Genome Database disease ontology annotations
Description: A form of long QT syndrome that is without congenital deafness.
Identifier: DOID:9004730
Synonyms: RWS; Ventricular Fibrillation with Prolonged QT Interval; WRS
Parent terms: is a autosomal dominant disease; is a long QT syndrome
Evidence codes: EXP inferred from experiment; IAGP association of genotype and phenotype

Genes annotated directly (15):
- BRAF (B-Raf proto-oncogene, serine/threonine kinase): IAGP from ClinVar PMID:25741868
- PTPN11 (protein tyrosine phosphatase non-receptor type 11): IAGP from ClinVar PMID:14644997
- CAV3 (caveolin 3): IAGP from ClinVar PMID:25741868
- LOC105372791 (uncharacterized LOC105372791): IAGP from ClinVar PMID:10219239
- AKAP9 (A-kinase anchoring protein 9): IAGP from ClinVar PMID:23861362; IAGP from ClinVar PMID:25741868; IAGP from ClinVar PMID:28492532
- CACNA1C (calcium voltage-gated channel subunit alpha1 C): IAGP from ClinVar PMID:15863612
- KCNE1 (potassium voltage-gated channel subfamily E regulatory subunit 1): IAGP from ClinVar PMID:15051636; IAGP from ClinVar PMID:17545244; IAGP PMID:9445165
- SCN5A (sodium voltage-gated channel alpha subunit 5): IAGP from ClinVar; IAGP from ClinVar PMID:10200053; IAGP from ClinVar PMID:10807545; 12 more
- ANK2 (ankyrin 2): IAGP from ClinVar PMID:23861362
- KCNQ1 (potassium voltage-gated channel subfamily Q member 1): EXP from CTD PMID:15004216; IAGP from ClinVar PMID:10024302; IAGP from ClinVar PMID:10090529; 21 more
- SNTA1 (syntrophin alpha 1): IAGP from ClinVar PMID:23861362
- KCNH2 (potassium voltage-gated channel subfamily H member 2): IAGP from ClinVar PMID:10086971; IAGP from ClinVar PMID:10187793; IAGP from ClinVar PMID:10220144; 7 more
- KCNQ1-AS1 (KCNQ1 antisense RNA 1): IAGP from ClinVar PMID:19716085
- SLC2A2 (solute carrier family 2 member 2): IAGP from ClinVar PMID:11810292
- KCNJ2 (potassium inwardly rectifying channel subfamily J member 2): IAGP from ClinVar PMID:11371347; IAGP from ClinVar PMID:12148092; IAGP from ClinVar PMID:16217063; 1 more
